Organism: Caenorhabditis elegans
Source: Gene Ontology annotations
Aspect: biological process
Evidence codes: IBA biological aspect of ancestor

Genes annotated directly (3):
- npp-15 (Nuclear pore complex protein 15): involved in, IBA
- npp-8 (Nucleoporin Nup133/Nup155-like C-terminal domain-containing protein;Nucleoporin Nup133/Nup155-like N-terminal domain-containing protein;Nucleoporin_N domain-containing protein): involved in, IBA
- rae-1 (mRNA export factor rae-1): involved in, IBA

Further genes annotated to more specific terms (4):
- C27F2.10 (PCI domain-containing protein 2 homolog)
- npp-10 (Nuclear pore complex protein Nup98)
- npp-5 (Nuclear pore complex protein 5)
- npp-6 (NUP160 middle TPR domain-containing protein)

GO term: transcription-dependent tethering of RNA polymerase II gene DNA at nuclear periphery
The chromosome organization process in which the DNA sequence containing a gene transcribed by RNA polymerase II is maintained in a specific location at the nuclear periphery. In S. cerevisiae, this process involves cis-acting DNA sequences such as the TATA box and upstream activating sequence (UAS) elements, trans-acting transcriptional activators, and also the 3'-UTR of the transcript.
Identifier: GO:0000972
Parent terms: is a chromosome organization
Child terms with annotated genes: post-transcriptional tethering of RNA polymerase II gene DNA at nuclear periphery (4)
